Organism: Danio rerio
Source: FishEnrichr library GO Biological Process 2018
Set type: genes annotated to a Gene Ontology biological process

Genes (10):
bop1, ftsj3, gnl2, nol9, pes1, rpf2, rpl35, rpl7, rpl7l1, wdr12

Gene list: maturation of LSU-rRNA from tricistronic rRNA transcript (SSU-rRNA, 5.8S rRNA, LSU-rRNA) (GO:0000463)
